Organism: Homo sapiens
Source: Harmonizome dataset HMDB Metabolites of Enzymes
Set type: metabolite
Association: protein-metabolite associations by manual literature curation
Measurement: association by literature curation

Genes (34):
DGAT1 APOA1 MOGAT1 PNPLA4 PNPLA3 LPL APOC3 APOB MOGAT2 MTTP MOGAT3 CEL LIPG SLC27A1 CPT1A PNLIP CD36 APOA5 APOA4 CETP PNLIPRP1 DGAT2 MGLL PLB1 CES1
LIPF PNLIPRP2 APOE CPT1B CPT2 P4HB LIPA LIPC LIPE

Gene set: TG(20:1(11Z)/16:0/20:4(5Z,8Z,11Z,14Z))
Link: http://www.hmdb.ca/metabolites/HMDB50346
